Gene list: MP_ABNORMAL_NECK_MUSCLE_MORPHOLOGY
Species: Mus musculus
Database: MSigDB 2026.2.Mm, Mammalian Phenotype Ontology
Description: any structural anomaly of any skeletal muscle that is part of the cervical (neck) region
Exact source: MP:0030427

Members (5):
- Dmd (dystrophin, muscular dystrophy)
- Edn1 (endothelin 1)
- Gtf2ird1 (general transcription factor II I repeat domain-containing 1)
- Myog (myogenin)
- Tbx1 (T-box 1)
